# omega peptidase activity (GO:0008242)

Organism: Danio rerio
Source: FishEnrichr library GO Molecular Function 2018
Set type: genes annotated to a Gene Ontology molecular function

Genes (9):
zgc:153169, LOC553228, zgc:171566, si:ch211-256m1, si:dkey-103j14, ggh, asrgl1, tasp1, aga
